Organism: Rattus norvegicus
Source: miEAA, miRWalk GO mature

microRNAs (2):
- rno-miR-199a-5p
- rno-miR-21-5p

microRNA set: GO0070936 protein k48 linked ubiquitination
